Organism: Saccharomyces cerevisiae S288C
Source: Alliance of Genome Resources disease annotations
Further genes annotated only to more specific terms: 406
Evidence codes: IEA electronic annotation; IMP mutant phenotype; ISS sequence or structural similarity

Associated genes (8):
- SKI6 (exosome non-catalytic core subunit SKI6): implicated, IMP PMID:39009343; ISS based on EXOSC4 (Hsa) PMID:39009343; ISS based on EXOSC4 (Hsa) PMID:39982806
- SIN3 (transcriptional regulator SIN3): implicated via orthology, IEA based on Sin3A (Dme)
- SWR1 (chromatin-remodeling protein SWR1): implicated via orthology, IEA based on dom (Dme)
- SYH1 (Syh1p): implicated via orthology, IEA based on Gyf (Dme)
- SNT1 (Snt1p): implicated via orthology, IEA based on Smr (Dme)
- SMY2 (Smy2p): implicated via orthology, IEA based on Gyf (Dme)
- CAP1 (Cap1p): implicated via orthology, IEA based on CAPZA2 (Hsa)
- NAT1 (peptide alpha-N-acetyltransferase complex A subunit NAT1): implicated via orthology, IEA based on Naa15-16 (Dme)

Disease: developmental disorder of mental health
A disease of mental health that occur during a child's developmental period between birth and age 18 resulting in retarding of the child's psychological or physical development.
Identifier: DOID:0060037
Parent terms: is a disease of mental health
Child terms with annotated genes: specific developmental disorder (386); pervasive developmental disorder (64)
